Transcription factor: THAP6 (THAP domain containing 6)
Species: Homo sapiens
Database: ChEA3 tissue library, circulatory
Content: genes co-expressed with the factor in samples of this tissue

Co-expressed genes (300):
MTX3, ZNF844, PTGR2, GK5, ZNF667, LYRM7, ZNF891, SLC35A3, SAR1B, EFCAB6, PIGB, TMEM67, CCDC91, TIMM23B, TTC39B, ZNF546, GABPB2, CARF, GTPBP10, PTBP2, MCF2L2, ZNF626, ZNF383, FAM227A, ZNF829,
CCDC30, TCEANC2, KRABD5, GPR155, CA5B, ZNF780A, DTWD2, THAP5, ZNF548, TBC1D32, PPM1A, ASB3, SRGAP3, CDKL5, ASPA, POLK, TMEM116, ZNF37BP, DNAL1, ZNF529, DMAC2L, HLA-DQA1, STK3, RP11-455G16.1, SLC35E3,
RP11-307A17.2, ZNG1A, ZNF568, WFDC1, ADCY2, TRMT9B, ALG11, CTCFL, ALG10B, DPH6, KCNV1, ACSBG1, ZNF506, SCAND2P, MINDY2, ZNF382, ATXN3, BBIP1, PIAS2, SAG, SSBP2, AP4S1, ZNF566, ZNF493, CATSPER2,
NAPB, MDM4, CCDC66, ZNF439, INPP5B, PLEKHA5, SLC25A16, ZNF440, KIR3DX1, CTD-2026D20.3, RP11-386I23.1, ADGRF1, TMEM161B, MUC20, MGAT4C, TYW5, ZNF788P, LCLAT1, GLB1L3, ZNF621, BCLAF3, MYSM1, CD38, CYP4V2, RGMA,
C5AR2, ZNF611, CTD-2311M21.2, PDE6A, ZDHHC15, RP11-226E21.4, FBXO24, ZBTB20, PHC3, PUS7L, OPRM1, WHAMMP3, BMS1P1, DCUN1D1, RGR, PIK3C3, IYD, PGBD4, PATL2, LECT2, INO80D, UBXN2B, ZNF655, ABAT, ZNF224,
TAS2R30, NHLRC3, HELB, ZNF774, MAGI2, ZNF793, ZNF37A, AL023806.1, DLEU1, MRPL42, CEP57L1, CCDC171, DDHD1, CSMD3, TMEM106B, ZNF431, KLHL33, C4BPB, LHFPL5, ZDHHC17, N4BP2L2, KCNJ5, MTO1, GTF2IRD2, TEX9,
SLC71A3P, PAAF1, CTD-2554C21.2, ZBTB25, SLC27A5, WDR31, AGO3, CFAP97D1, UBE2W, FAM221A, ZNF605, FBXO3, DNAJC24, ZNF44, KIF6, ZNF562, PCDHA4, INTS6, C12orf76, DBT, RUFY2, RSPH3, ZNF826P, WDFY2, RAB11FIP2,
FMR1, ZFP82, TOGARAM2, ZNF674, CFAP69, CCDC122, KIN, GREB1, NAPG, NANOG, QTMAN, SPATA6L, GPLD1, MMS22L, ZBTB37, PFN1P2, FTO, HLA-L, SUZ12P1, ARL17B, USP45, NF1, ZNF780B, ALG13, SLC14A2,
TRAPPC3L, SLC30A2, MBD5, CYB5R4, NPFFR1, SHPRH, ZNF347, EFHC1, SPPL2A, NCOA2, ZNF527, USF3, KATNAL2, KLRD1, FOXL2NB, RP11-1023L17.1, ADH4, PRDM7, PTEN, TMEM236, S100PBP, TPTEP1, TLCD2, GPALPP1, ARIH1,
OPRD1, PRDM5, METTL6, SPEF2, SLC4A5, SFXN2, METTL21A, KCNA7, KANSL1L, ZNF480, MAP3K13, CLN5, POU5F2, EYS, TERF1, MKLN1, UBE3D, HACE1, ZNF233, ASCC1, CTC-281F24.3, ZNF154, OLA1P3, SCAI, TBL1XR1,
ZNF736, RP11-504P24.3, CAPS2, ANXA13, TSNAX, SERINC5, PYGO1, FGF13, SERPINA10, CYP4F8, L2HGDH, C4orf36, EPS15, KIAA0825, ZNF441, RP11-33B1.1, SREK1, ATXN7, ZNF91, RPS4XP5, CCDC125, MTRFR, TMEM45A, BRWD1, CNTNAP2,
GALR1, ASAH1, ZC3H11D, AP3B2, EBF1, UBN2, TTC14, DTWD1, SLC30A4, CLLU1, SRGAP1, STXBP4, KIAA2012, FBXL20, ZNF264, TUBE1, RP11-153M7.3, PLA2G12A, ZNF141, TTC34, GPATCH2L, ZEB2, NUBPL, FBXL4, CNTLN
